Phacochoerus aethiopicus: curated Gene Ontology annotations
Source: UniProt-GOA
Evidence codes: ISS sequence or structural similarity

mitochondrial inner membrane (cellular component, GO:0005743)
- MT-CYB (Cytochrome b): located in, ISS
